Gene list: Transcobalamin 1 deficiency
Species: Homo sapiens
Database: Enrichr library Rare Diseases GeneRIF Gene Lists
Set type: genes associated with a disease
Resource: https://www.ncbi.nlm.nih.gov/gene/about-generif

Genes (12):
- APOE (apolipoprotein E)
- CD320 (CD320 molecule)
- COMT (catechol-O-methyltransferase)
- FUT2 (fucosyltransferase 2 (H blood group))
- LMBRD1 (LMBR1 domain containing 1)
- MTHFR (methylenetetrahydrofolate reductase)
- MTR (5-methyltetrahydrofolate-homocysteine methyltransferase)
- MTRR (5-methyltetrahydrofolate-homocysteine methyltransferase reductase)
- SHMT1 (serine hydroxymethyltransferase 1)
- TCN1 (transcobalamin 1)
- TCN2 (transcobalamin 2)
- TYMS (thymidylate synthetase)
